Organism: Homo sapiens
Source: Alliance of Genome Resources disease annotations
Evidence codes: IAGP association of genotype and phenotype; IEA electronic annotation

Associated genes (1):
- TRAPPC2 (trafficking protein particle complex subunit 2): implicated via orthology, IEA based on TRS20 (Sce) | implicated, IAGP

Disease: X-linked spondyloepiphyseal dysplasia tarda
A spondyloepiphyseal dysplasia that is characterized by impaired growth of bones of the spine and the ends of long bones in the arms and legs and has material basis in mutation in the SEDL gene on chromosome Xp22.
Identifier: DOID:0080362
Synonyms: SED tarda, X-linked; X-linked SED; X-linked SEDT
Parent terms: is a spinal disease; is a X-linked recessive disease; is a spondyloepiphyseal dysplasia tarda
